# endogenous depression

Organism: Homo sapiens
Source: Harmonizome dataset DISEASES Text-mining Gene-Disease Association Evidence Scores
Set type: disease
Association: gene-disease associations from automated text-mining of biomedical literature
Measurement: association by text-mining

A mental depression that is characterized by a dysregulation of the endogenous opioid system and not of the monaminergic system. (Human Disease Ontology, DOID_1595)

Genes (86):
TRH DISC1 MAOA PI4K2B POMC ZNF80 CRH RNF123 SLC4A10 ALG9 PDCD2 PDE4B SLC16A8 TSNAX CHRM2 COMT PRL AVPR1B FLNA CLPB TOR1A GABRA5 PDP1 CRHBP AHRR
EHMT1 AKR1A1 HTR1A CORT HTR3A DBI NDEL1 GNRH1 TES DBH GH1 HTR2C NKX2-2 SGSH SYNE1 CACNA1C BDNF CCK CLOCK SUCLG2 MGP SLC17A7 DNAH8 CASK ACHE
EPGN SLC6A4 GNAQ NPS MAOB EP300 SLC6A2 EFS PPARGC1A PRSS21 GAST TKT LAX1 DRD4 BPI NPY DRD3 SOX10 P2RX7 POLG CREBBP INS NR3C1 DCXR NTF3
CCL11 TPH1 NRG1 FOXP2 FGD1 IDO1 CYP3A4 CCL5 PRRC2A NOS2 SULT2A1
